immunodeficiency 44
Mus musculus, Alliance of Genome Resources disease annotations

A primary immunodeficiency disease characterized by increased susceptibility to viral infections and adverse multisystemic reaction to vaccination with apparent defects in mitochondrial fission and fusion that has material basis in homozygous or compound heterozygous mutation in the STAT2 gene on chromosome 12q13.3.

Identifier: DOID:0111975
Synonyms: IMD44; PRIMARY IMMUNODEFICIENCY WITH POST-MEASLES-MUMPS-RUBELLA VACCINE VIRAL INFECTION
Parent terms: is a autosomal recessive disease; is a primary immunodeficiency disease
Evidence codes: IEA electronic annotation

Associated genes (1):
- Stat2 (signal transducer and activator of transcription 2): implicated via orthology, IEA based on STAT2 (Hsa)
